Organism: Nakaseomyces glabratus CBS 138
Source: Gene Ontology annotations
Aspect: biological process
Evidence codes: IEA electronic annotation

Genes annotated directly (2):
- ARG8 (acetylornithine transaminase): acts upstream of or within, IEA
- CAGL0J07062g: acts upstream of or within, IEA

Further genes annotated to more specific terms (5):
CAGL0F06501g, CAGL0I08987g, CAGL0J03124g, CAGL0I10791g, CAR2

GO term: arginine metabolic process
The chemical reactions and pathways involving arginine, 2-amino-5-(carbamimidamido)pentanoic acid.
Identifier: GO:0006525
Synonyms: arginine metabolism
Parent terms: is a amino acid metabolic process; is a carboxylic acid metabolic process
Child terms with annotated genes: L-arginine biosynthetic process (5); L-arginine catabolic process (2)
